# Hsp90b1

Organism: Mus musculus
Source: miEAA, NPInter mature

microRNAs (55):
mmu-miR-466l-3p, mmu-miR-7a-1-3p, mmu-miR-879-3p, mmu-miR-6240, mmu-miR-202-3p, mmu-miR-301a-3p, mmu-miR-1958, mmu-miR-101a-3p, mmu-miR-181d-5p, mmu-miR-1952, mmu-miR-223-3p, mmu-miR-101b-3p, mmu-miR-6382, mmu-miR-294-3p, mmu-miR-345-3p, mmu-miR-551b-3p, mmu-miR-141-3p, mmu-miR-301b-3p, mmu-miR-150-3p, mmu-miR-128-3p, mmu-miR-19a-3p, mmu-miR-1839-3p, mmu-miR-871-5p, mmu-miR-382-3p, mmu-miR-409-3p,
mmu-miR-1a-3p, mmu-miR-708-3p, mmu-miR-145a-3p, mmu-miR-23b-3p, mmu-miR-23a-3p, mmu-miR-181b-5p, mmu-miR-543-3p, mmu-miR-186-3p, mmu-miR-33-3p, mmu-miR-721, mmu-miR-487b-3p, mmu-miR-691, mmu-miR-6349, mmu-miR-450a-2-3p, mmu-miR-130a-3p, mmu-miR-470-3p, mmu-miR-206-3p, mmu-miR-1903, mmu-miR-181c-5p, mmu-miR-130b-3p, mmu-miR-181a-5p, mmu-miR-19b-3p, mmu-miR-10a-3p, mmu-miR-582-3p, mmu-miR-188-3p,
mmu-miR-122-5p, mmu-miR-710, mmu-miR-22-3p, mmu-miR-369-3p, mmu-miR-665-3p
